Organism: Homo sapiens
Source: ChEA3, Enrichr query co-occurrence library
Content: the 300 genes that most often appear with the factor in gene lists submitted for enrichment analysis

Co-occurring genes (297):
BHLHE40, EGR1, AURKB, GDF15, HOOK2, DUSP5, NCOA3, FOS, MYC, SLC7A5, JUNB, SGK1, GADD45B, PPP1R15A, DDIT4, LRIG1, CDT1, BCL3, ISG20, CDKN1A, ADM, ID1, KLF4, IRF7, POLR1G,
PTP4A3, ISG15, MRPS12, ATF3, FOSB, DUSP12, IER3, PKN1, HSPB1, PMAIP1, CSRNP1, PLPPR3, DUSP6, SMIM29, CHEK2, JUN, PIM2, ITM2C, DUSP2, ID3, TXNIP, E2F2, PKMYT1, LONP1, CNRIP1,
ZFP36, PYCARD, CKS2, TUBA4A, CXCL10, TENT5C, THBS1, RHBDF2, FAM110A, PHLDA2, IFIT3, OAS1, UBE2S, SERTAD1, ABCB1, PXDN, HMOX1, GADD45G, COMTD1, COLEC11, SRMS, BIK, UPP1, CBX4, CEBPD,
IFI30, MYB, TRIB1, PDPK1, CITED2, TINAGL1, BTG2, PIK3AP1, TRIB3, RELB, CORO1A, IER2, MELTF, RRM2, MAFB, CCND1, APOE, KLF6, MAFF, CXCR4, REXO2, ZFP36L2, RHOB, SERPINB8, GPRC5A,
CA2, IRS2, FOSL1, FASN, CYP1B1, CSTB, STC2, ATP2A3, TNFAIP3, SLC25A21, KLF2, FEM1C, IRF1, VSIG2, ID2, NEURL1, UCP2, NIBAN1, HERC5, GADD45A, DUSP4, FANCA, ELF3, TENT5B, NAPSA,
MT2A, SLC16A6, GPR160, GC, ARHGAP45, OSER1, SDF2L1, MAP3K8, CCN2, CHAC1, DHRS3, FSCN1, MCM5, BCL6, CDCA5, CXXC5, BBC3, PLK1, FKBP5, MYBL2, SLC2A1, SLC1A5, TK1, RAC2, DDR2,
PRKCSH, SOCS2, PUS1, RASD1, TNFRSF12A, GNPDA1, CCL5, MRPL41, BIRC3, EHD1, ABCA1, CDC20, ASF1B, TAGLN, CHCHD10, CKB, SLCO4A1, MARCKSL1, OASL, CELSR1, UHRF1, LFNG, MRTFA, HOOK1, TOMM40,
GAL, RBM38, MTHFD2, H2AX, RAB11FIP1, BCL11A, MT1X, MFSD2A, IER5L, SPINT1, CD14, RGS2, NOCT, PRSS8, NOP16, ITPR3, SERPINE1, ZC3H12A, TRMT61A, POLR1B, RBM47, INSIG1, CLDN7, BIRC5, NFKBIA,
HMGA1, SGK3, MCM3, HES6, NOL6, SLC2A3, BTG1, GSDMD, DLL1, CCDC86, IFIT2, TFAP4, HES4, HELZ2, NHERF1, TRAF3, PLEKHF1, DDIT3, CYBA, FGFR3, NFE2L3, XBP1P1, FADS1, LY6E, HSPA1A,
IGFBP4, LIME1, UBE2C, MOCOS, AHNAK, NOTCH1, CEBPB, CRABP2, LCK, DDOST, PLAUR, MKNK2, IL32, KLF16, GBP2, LDLR, H1-2, LAMA5, TSPO, KRT18, WDR74, A4GALT, PRNP, H2BC21, CD9,
MMP25, DPYSL2, PRDM1, PHLDA1, EFHD2, MYADM, ADAM8, UNC13D, PPARGC1B, EFNA2, S100A9, LYN, PSMB10, HBEGF, FRAT2, BUB1B, JUP, TMC6, GCH1, LGALS1, RRP12, LGALS13, CCND2, LSR, SLC25A22,
TSC22D3, TOP2A, GATD3, CCDC85B, IFI6, ASS1, EMP3, BOP1, HSPA1B, HECA, CCN1, MLF2, IFITM3, IGFBP3, PPRC1, S100P, ADA, SULF2, OAS3, FZD9, CYP2S1, ATF5

Transcription factor: ZNF296 (zinc finger protein 296)
